Transcription factor: CHAMP1 (chromosome alignment maintaining phosphoprotein 1)
Species: Homo sapiens
Database: ChEA3, ARCHS4 co-expression library
Content: the 300 genes whose expression follows the factor's most closely across public RNA-seq samples

Co-expressed genes (300):
PCCB, TNFSF12, LMNB1, OR4A21P, FUS, ILF3, INCENP, KIFC1, HCFC1, GLYCAM1, IGKV2-14, SSRP1, POM121, RCC2P5, HNRNPUL1, HNRNPL, KPNB1, SFPQ, PRRC2A, SERBP1, HNRNPM, HNRNPAB, CHAF1A, MTND2P20, LMNB2,
HNRNPD, LARP1, MDC1, YBX1, HNRNPA3, ANP32A, PRPF8, RCC2, TICRR, CHERP, SF3A1, SMARCC1, HASPIN, CDCA4P3, TCF3, U2AF2, NUCLEOLIN, RAVER1, FOXM1, NCAPD2, CPSF7, TFDP1, CDC25A, ATXN2L, NSD2,
HNRNPU, PPM1G, HNRNPA2B1, SNRNP200, SF1, TAF15, SRCAP, PABPC1, UHRF1, OR2T10, PRPF19, SMARCD1, CAD, CHD4, POM121C, ZMYND19, TRIM28, ARHGAP11A, SLC7A1, MTA2, NACC1, TOP1, UBTF, DAZAP1, EIF3A,
EIF4G1, DHFR, POLR2A, NUP153, POLE, GATAD2A, CARM1, SMC1A, DNMT1, KHDRBS1, ARID1A, SAFB, OR4N1P, SRSF1, SRRT, NOP14, SMARCA4, TACC3, PLAGL2, PABPC4, ESPL1, PPRC1, SF3A2, SF3B3, SRRM2,
NCAPG2, TYMS, RBM12, SMC4, HDGF, KHSRP, SETD1A, POLR1A, HIRA, NUP210, GTF3C4, TUBB, CDK12, IPO5, PARP1, IPO7, SREBF2, MYBL2, CDCA5, DHX9, MCM4, ANP32D, SYNCRIP, CNOT1, HNRNPA1,
DOT1L, EIF5A, KIF18B, SNRPA, TOPBP1, RRM2, UBAP2L, DDX11, TAF4, IGF2BP1, VARS1, HMGA1, SF3B2, RRP1B, PROSER1, PRMT2, PES1, BAZ1B, PA2G4, MTA1, TRRAP, WIZ, GCN1, APOOP5, FSCN1,
B3GNT2, SUPT6H, PATL1, PIP5K1A, DDX42, TPX2, TMPO, RRS1, FANCI, ACIN1, SF3B4, SMG7, NUP62, PSME3, SYMPK, HNRNPA0, DHX37, PRKDC, RPL29P29, GANAB, PSMD3, HNRNPUL2, NOLC1, ANKRD52, TIMELESS,
PAICS, CKAP5, TONSL, BRD2, CCNA2, LSM14A, KIF11, ZC3H18, CAPRIN1, USP7, TET3, PRKCSH, WDR5, NSUN2, PKMYT1, PELP1, HNRNPUL2-BSCL2, ANKRD33B, CNOT3, PRR12, H2AX, EP300, E2F1, EEF2, NOP9,
PARP8, ATAD2, NUP205, PFAS, CBX1, TCF20, NASP, RACGAP1, DNM2, DLST, HUWE1, BAG6, TMEM201, ATAD3A, LSM14B, RCOR2, NONO, MYBBP1A, TCOF1, BAZ2A, WDR82, BUB1B, ZNF777, CCAR2, CDT1,
HNRNPK, NUP188, NUFIP2, ZCCHC3, DCAF15, TARDBP, PCNA, DDX21, RECQL4, HMGN1, IGF2BP2, PCBP1, PRRC2B, KMT2D, UBP1, FAM168B, SEMA7A, POLD1, CIZ1, ALYREF, CCNF, PBX2, ZNF598, GTF2I, SCAF4,
ZNF618, TBX1, TRAP1, TNPO2, BCOR, IGF2BP3, TSSK5P, CBX2, SZRD1, PPP6R1, IPO8, TTLL12, SUPT16H, PLK1, DCAF7, TRAF4, KIF2C, RCC1, SEC16A, ELAVL1, CLUH, ANP32B, ARHGDIA, MCM3, TAF5L,
E2F8, E2F7, EIF3C, TCF19, RPRD2, PCBP2, GNB1, NEMP1, FUBP3, NCAPD3, GSK3A, WBP11, E2F3, NT5DC2, MT-ND5, MCM6, XPO5, ZNF664, LRRC59, QSOX2, ANAPC1, KMT2B, NAP1L1, KDM2B, XPO1
